Organism: Xenopus laevis
Source: Gene Ontology annotations
Aspect: biological process
Evidence codes: IEA electronic annotation

Genes annotated directly (1):
- uox.L (urate oxidase L homeolog): acts upstream of or within, IEA

Further genes annotated to more specific terms (53):
aldoa.L, pfkp.S, pgam2.S, aldoc.L, pde4b.L, nudt16.L, hkdc1.S, ada2.S, foxk2.L, eno4.L, pgk1.S, gapdh.S, gpi.L, pgam1.L, pklr.S, bpgm.S, hk1.L, fitm2.L, eno1.S, pgk1.L, hk3.S, aldob.S, nudt19.L, aldob.L, gapdh.L,
eno1.L, pde4c.S, hkdc1.L, pfkm.S, pklr.L, pde8a.S, gck.L, pgam1.S, eno3.L, pkm.S, ada.S, gpi.S, aldoa.S, pfkm.L, pkm.L, bpgm.L, hk3.L, pde4b.S, urad.L, ada2.L, pfkp.L, pde8a.L, pgam2.L, samhd1.L, pde4a.S,
tpi1.S, tpi1.L, gda.L

GO term: purine-containing compound catabolic process
The chemical reactions and pathways resulting in the breakdown of a purine-containing compound, i.e. any compound that contains purine or a formal derivative thereof.
Identifier: GO:0072523
Synonyms: purine and derivative catabolic process; purine-containing compound breakdown; purine-containing compound catabolism; purine-containing compound degradation
Parent terms: is a catabolic process; is a purine-containing compound metabolic process
Child terms with annotated genes: purine nucleobase catabolic process (1); purine nucleoside catabolic process (3); purine nucleotide catabolic process (46); coenzyme A catabolic process (1); urate catabolic process (2); fatty-acyl-CoA catabolic process (2); succinyl-CoA catabolic process (1); malonyl-CoA catabolic process (1)
